Organism: Mus musculus
Source: miEAA, miRBase Seed family mature

microRNAs (1):
- mmu-miR-5625-3p

microRNA set: UGAUUCA
